interleukin-6 binding
Bos taurus, Gene Ontology annotations

Binding to interleukin-6.

Identifier: GO:0019981
Synonyms: IL-6 binding
Parent terms: is a growth factor binding; is a cytokine binding
Aspect: molecular function
Evidence codes: IBA biological aspect of ancestor; IEA electronic annotation

Genes annotated directly (2):
- IL6ST (interleukin 6 cytokine family signal transducer): contributes to, IBA; IEA
- IL6R (interleukin 6 receptor): enables, IBA; IEA
